HAPLN3 (Homo sapiens): relations recorded in MSigDB transcription factor motif sets

HAPLN3 has its expression controlled by GTF2A1; GTF2A2; RUNX1.